Organism: Homo sapiens
Source: Gene Ontology annotations
Aspect: molecular function
Evidence codes: IBA biological aspect of ancestor; IDA direct assay; IEA electronic annotation

Genes annotated directly (2):
- MFSD2A (MFSD2 lysolipid transporter A, lysophospholipid): enables, IDA (has input lysophosphatidylcholine; part of lysophospholipid transport) PMID:24828044; IDA PMID:34135507; IDA (part of lysophospholipid transport; occurs in lysosome) PMID:36161949; IBA; 1 more
- SPNS1 (SPNS lysolipid transporter 1, lysophospholipid): enables, IDA (part of lysophospholipid transport; occurs in lysosome) PMID:36161949

GO term: lysophospholipid:sodium symporter activity
Enables the directed movement of lysophospholipids from one side of a membrane to the other. A lysophospholipid is a phospholipid that lacks one of its fatty acyl chains; it is an intermediate formed during digestion of dietary and biliary phospholipids.
Identifier: GO:0051978
Parent terms: is a solute:sodium symporter activity; is a organophosphate ester transmembrane transporter activity; is a lipid transmembrane transporter activity; is a carbohydrate derivative transmembrane transporter activity
